Organism: Danio rerio
Source: FishEnrichr library Phenotype GeneRIF Predicted zscore
Set type: genes predicted for the term from their co-expression with genes already linked to it

Genes (85):
- adgra2 (adhesion G protein-coupled receptor A2)
- ajuba (ajuba LIM protein)
- akt2 (AKT serine/threonine kinase 2)
- angptl2b (angiopoietin like 2b)
- barx1 (BARX homeobox 1)
- bmp2a (bone morphogenetic protein 2a)
- boc (BOC cell adhesion associated, oncogene regulated)
- canx (calnexin)
- cdon (cell adhesion associated, oncogene regulated)
- cemip2 (cell migration inducing hyaluronidase 2)
- cnn2 (calponin 2)
- col12a1b (collagen, type XII, alpha 1b)
- col18a1a (collagen type XVIII alpha 1 chain a)
- creb3l2 (cAMP responsive element binding protein 3 like 2)
- ctsk (cathepsin K)
- cyp26b1 (cytochrome P450 family 26 subfamily B member 1)
- dlx1a (distal-less homeobox 1a)
- dlx2a (distal-less homeobox 2a)
- dlx3b (distal-less homeobox 3b)
- dlx4b (distal-less homeobox 4b)
- dlx5a (distal-less homeobox 5a)
- dlx6a (distal-less homeobox 6a)
- dmrta2 (DMRT like family A2)
- dusp6 (dual specificity phosphatase 6)
- ebf2 (EBF transcription factor 2)
- ephb4b (eph receptor B4b)
- fgf10a (fibroblast growth factor 10a)
- fgf3 (fibroblast growth factor 3)
- fgfr2 (fibroblast growth factor receptor 2)
- flncb (filamin C, gamma b (actin binding protein 280))
- flot2a (flotillin 2a)
- foxc1b (forkhead box C1b)
- fzd2 (frizzled class receptor 2)
- fzd7a (frizzled class receptor 7a)
- gal (galanin and GMAP prepropeptide)
- gli2a (GLI family zinc finger 2a)
- gli2b (GLI family zinc finger 2b)
- grem2b (gremlin 2, DAN family BMP antagonist b)
- hand2 (heart and neural crest derivatives expressed 2)
- hapln1a (hyaluronan and proteoglycan link protein 1a)
- hes1 (hes family bHLH transcription factor 1)
- hey1 (hes related family bHLH transcription factor with YRPW motif 1)
- iars1 (isoleucyl-tRNA synthetase 1)
- igf2b (insulin like growth factor 2b)
- itga8 (integrin subunit alpha 8)
- jag1b (jagged canonical Notch ligand 1b)
- kremen1 (kringle containing transmembrane protein 1)
- lbx2 (ladybird homeobox 2)
- lum (lumican)
- mdka (midkine a)
- meis1b (Meis homeobox 1 b)
- met (MET proto-oncogene, receptor tyrosine kinase)
- mmp14a (matrix metallopeptidase 14a (membrane-inserted))
- mmp14b (matrix metallopeptidase 14b (membrane-inserted))
- mmp2 (matrix metallopeptidase 2)
- myh10 (myosin, heavy chain 10, non-muscle)
- myo1b (myosin IB)
- naca (nascent polypeptide associated complex subunit alpha)
- nanos1 (nanos homolog 1)
- net1 (neuroepithelial cell transforming 1)
- nr2f1b (nuclear receptor subfamily 2, group F, member 1b)
- pax9 (paired box 9)
- pcdh18b (protocadherin 18b)
- pdgfra (platelet-derived growth factor receptor, alpha polypeptide)
- pkd2 (polycystic kidney disease 2)
- plod1a (procollagen-lysine, 2-oxoglutarate 5-dioxygenase 1a)
- prdx1 (peroxiredoxin 1)
- rab11a (RAB11a, member RAS oncogene family)
- rpl22 (ribosomal protein L22)
- rpl3 (ribosomal protein L3)
- rpl36 (ribosomal protein L36)
- rpl5a (ribosomal protein L5a)
- runx3 (RUNX family transcription factor 3)
- serpinh1b (serpin peptidase inhibitor, clade H (heat shock protein 47), member 1b)
- sfrp5 (secreted frizzled-related protein 5)
- shox (shox homeobox)
- smad1 (SMAD family member 1)
- sox5 (SRY-box transcription factor 5)
- sox9a (SRY-box transcription factor 9a)
- sp9 (sp9 transcription factor)
- tbx2b (T-box transcription factor 2b)
- vclb (vinculin b)
- wls (Wnt ligand secretion mediator)
- wnt5b (wingless-type MMTV integration site family, member 5b)
- yap1 (Yes1 associated transcriptional regulator)

Gene list: median fin fold
